cytidine transmembrane transporter activity (GO:0015212)
Homo sapiens, miEAA, GO Annotations indirect mature

microRNAs (86):
hsa-miR-103a-3p, hsa-miR-106a-5p, hsa-miR-106b-5p, hsa-miR-107, hsa-miR-1193, hsa-miR-1224-3p, hsa-miR-1225-5p, hsa-miR-1244, hsa-miR-1245b-3p, hsa-miR-1261, hsa-miR-1301-3p, hsa-miR-17-5p, hsa-miR-186-5p, hsa-miR-20a-5p, hsa-miR-20b-5p, hsa-miR-26b-5p, hsa-miR-302a-3p, hsa-miR-302b-3p, hsa-miR-302c-3p, hsa-miR-302d-3p, hsa-miR-302e, hsa-miR-3130-3p, hsa-miR-3133, hsa-miR-3194-5p, hsa-miR-3663-5p,
hsa-miR-3682-5p, hsa-miR-371a-5p, hsa-miR-371b-5p, hsa-miR-372-3p, hsa-miR-372-5p, hsa-miR-373-3p, hsa-miR-373-5p, hsa-miR-378a-5p, hsa-miR-421, hsa-miR-4253, hsa-miR-4275, hsa-miR-432-3p, hsa-miR-433-3p, hsa-miR-4470, hsa-miR-4506, hsa-miR-4703-3p, hsa-miR-4709-5p, hsa-miR-4731-3p, hsa-miR-4731-5p, hsa-miR-4789-5p, hsa-miR-4790-3p, hsa-miR-4793-3p, hsa-miR-4801, hsa-miR-4802-3p, hsa-miR-490-5p,
hsa-miR-497-3p, hsa-miR-5047, hsa-miR-5089-5p, hsa-miR-512-3p, hsa-miR-5197-5p, hsa-miR-519d-3p, hsa-miR-520a-3p, hsa-miR-520b-3p, hsa-miR-520c-3p, hsa-miR-520d-3p, hsa-miR-520e-3p, hsa-miR-520g-3p, hsa-miR-520h, hsa-miR-526b-3p, hsa-miR-544a, hsa-miR-548aa, hsa-miR-548ap-3p, hsa-miR-548t-3p, hsa-miR-5589-5p, hsa-miR-5683, hsa-miR-6131, hsa-miR-616-5p, hsa-miR-619-5p, hsa-miR-640, hsa-miR-6506-5p,
hsa-miR-6516-5p, hsa-miR-6790-3p, hsa-miR-6807-5p, hsa-miR-6821-3p, hsa-miR-6843-3p, hsa-miR-6848-3p, hsa-miR-6849-3p, hsa-miR-6862-5p, hsa-miR-7156-3p, hsa-miR-767-5p, hsa-miR-93-5p
